# abnormal placenta labyrinth size

Organism: Mus musculus
Source: Mouse Genome Informatics, Mammalian Phenotype annotations of single-gene genotypes

anomaly in the size of the structure where embryonic blood vessels are surrounded by trophoblast cells and maternal blood

Genes whose perturbation gives this phenotype (2):
- Cxxc5 (CXXC finger 5): Cxxc5<em1Mmda>/Cxxc5<em1Mmda> PMID:35390758
- Cxxc4 (CXXC finger 4): Cxxc4<em1Mmda>/Cxxc4<em1Mmda> PMID:35390758

Further genes annotated to more specific terms (56):
Paxip1, Fzr1, Ppard, Chm, Gab1, Grb2, Cbs, Myc, Inf2, Dlk1, Ubr4, Colgalt1, Zfp36l1, Ddx11, Fubp1, Mapk14, Elavl1, Pparg, Ago2, Hoxa13, Ccnc, Llgl2, Gjb3, Mapk1, Myh9,
Gjb2, Lama5, Csde1, Gpc3, Slc38a4, Cited1, Usp22, Arap3, Rgcc, Akt1, Itgb8, Rictor, Bcas3, Ttpa, Cdh1, Numb, Csf2, Nodal, Gcm1, Egfr, Ccdc8, Itgav, C3, Nsdhl, Apela,
Il10, Pcgf6, Ssr3, Ptp4a2, Mlst8, Alkbh1

Identifier: MP:0011519
Parent terms: is a abnormal placenta labyrinth morphology
Child terms with annotated genes: increased placental labyrinth size (6); decreased placental labyrinth size (50)
